COG3 (Saccharomyces cerevisiae): relations recorded in curated interaction databases

COG3 interacts with COG1 (IntAct/BioGRID) [PMID 12006647, 12011112, 15932880, 16429126, 16554755, 20972446 and 1 more]; COG2 (IntAct/BioGRID) [PMID 10512869, 10562277, 11283351, 11703943, 11733049, 12006647 and 8 more]; COG4 (IntAct/BioGRID) [PMID 11733049, 12011112, 15932880, 16429126, 16554755, 20972446]; COG5 (IntAct/BioGRID) [PMID 15932880, 16429126, 16554755]; COG6 (IntAct/BioGRID) [PMID 12011112, 15932880, 16429126, 16554755, 18467557]; COG7 (IntAct/BioGRID) [PMID 15932880, 16429126, 16554755]; COG8 (IntAct/BioGRID) [PMID 11703943, 15932880, 16429126, 16554755, 20972446]; NRP1 (IntAct) [PMID 16429126]; SEC63 (IntAct) [PMID 19536198]; SNX4 (BioGRID) [PMID 20065092]; SSA2 (IntAct) [PMID 16429126]; VPS52 (IntAct/BioGRID) [PMID 18467557]; YKT6 (IntAct/BioGRID) [PMID 12011112].
COG3 is in a complex with COG1 (IntAct) [PMID 14681455, 16406524]; COG2 (IntAct) [PMID 14681455, 16406524]; COG4 (IntAct) [PMID 14681455, 16406524]; COG5 (IntAct) [PMID 14681455, 16406524]; COG6 (IntAct) [PMID 14681455, 16406524]; COG7 (IntAct) [PMID 14681455, 16406524]; COG8 (IntAct) [PMID 14681455, 16406524].